Organism: Homo sapiens
Source: miEAA, GO Annotations indirect mature

microRNAs (77):
hsa-miR-562, hsa-miR-4693-5p, hsa-miR-4716-5p, hsa-miR-182-5p, hsa-miR-4709-5p, hsa-miR-505-3p, hsa-miR-542-3p, hsa-miR-1305, hsa-miR-106b-5p, hsa-miR-100-5p, hsa-miR-548ah-3p, hsa-miR-6769b-3p, hsa-miR-335-3p, hsa-miR-769-3p, hsa-miR-7111-3p, hsa-miR-495-3p, hsa-miR-6808-3p, hsa-miR-223-3p, hsa-miR-548ae-3p, hsa-miR-16-5p, hsa-miR-23a-3p, hsa-miR-548x-3p, hsa-miR-33a-3p, hsa-miR-215-5p, hsa-miR-5682,
hsa-miR-17-5p, hsa-miR-767-5p, hsa-miR-5688, hsa-miR-548j-3p, hsa-miR-3185, hsa-miR-892a, hsa-miR-99a-5p, hsa-miR-26b-5p, hsa-miR-499a-3p, hsa-miR-125a-5p, hsa-miR-124-3p, hsa-miR-15b-5p, hsa-miR-218-5p, hsa-miR-7-2-3p, hsa-miR-6871-3p, hsa-miR-92a-3p, hsa-miR-1236-3p, hsa-miR-498-5p, hsa-miR-5193, hsa-miR-18a-3p, hsa-let-7b-5p, hsa-miR-6515-3p, hsa-miR-29a-3p, hsa-miR-4668-5p, hsa-miR-4723-3p,
hsa-miR-93-5p, hsa-miR-193b-3p, hsa-miR-96-5p, hsa-miR-29c-3p, hsa-miR-214-3p, hsa-miR-7-1-3p, hsa-miR-4318, hsa-miR-4504, hsa-let-7c-5p, hsa-miR-7159-5p, hsa-miR-548aj-3p, hsa-miR-758-3p, hsa-miR-637, hsa-miR-21-5p, hsa-miR-7844-5p, hsa-miR-676-5p, hsa-miR-192-5p, hsa-miR-135b-5p, hsa-miR-548am-3p, hsa-miR-135a-5p, hsa-miR-421, hsa-miR-3183, hsa-miR-4272, hsa-miR-548aq-3p, hsa-miR-140-3p,
hsa-miR-8070, hsa-miR-29b-3p

microRNA set: renal tubule morphogenesis (GO:0061333)
